Organism: Homo sapiens
Source: miEAA, NPInter precursor

microRNAs (3):
hsa-mir-194-2, hsa-mir-196a-2, hsa-mir-210

microRNA set: RABGAP1L
